Organism: Mus musculus
Source: Alliance of Genome Resources disease annotations
Evidence codes: IEA electronic annotation

Associated genes (6):
- Ubqln1 (ubiquilin 1): implicated via orthology, IEA based on DSK2 (Sce), Ubqn (Dme)
- Ubqln2 (ubiquilin 2): implicated via orthology, IEA based on DSK2 (Sce), UBQLN2 (Hsa), Ubqn (Dme)
- Ubqln3 (ubiquilin 3): implicated via orthology, IEA based on DSK2 (Sce)
- Ubqln4 (ubiquilin 4): implicated via orthology, IEA based on DSK2 (Sce), Ubqn (Dme)
- Ubqln5 (ubiquilin 5): implicated via orthology, IEA based on DSK2 (Sce)
- Ubqlnl (ubiquilin-like): implicated via orthology, IEA based on DSK2 (Sce)

Disease: amyotrophic lateral sclerosis type 15
An amyotrophic lateral sclerosis that has material basis in mutation in the UBQLN2 gene on chromosome X.
Identifier: DOID:0060206
Synonyms: ALS15; amyotrophic lateral sclerosis 15; amyotrophic lateral sclerosis 15, with or without frontotemporal dementia; UBQLN2-RELATED DISORDER
Parent terms: is a amyotrophic lateral sclerosis; is a frontotemporal dementia
